Organism: Caenorhabditis elegans
Source: WormEnrichr library WikiPathways 2018
Set type: genes taking part in a curated pathway

Genes (15):
hsp-3 atf-6 abu-1 ire-1 uggt-1 hsp-4 apy-1 eif-2alpha xbp-1 crt-1 uggt-2 pek-1 hut-1 Y56A3A.2 cht-1

Gene list: ER Stress-Unfolded Protein Response (UPRer) WP2578
